Organism: Mus musculus (genes given as human orthologs)
Source: Harmonizome dataset MPO Gene-Phenotype Associations
Set type: phenotype
Association: gene-phenotype associations from phenotyping studies of knockout mice
Measurement: association by various assays depending on phenotype

Genes (36):
INVS SERPINI2 CFTR NEUROD1 BRAF MAN2B1 SLC39A5 SYTL1 RHBDF1 GDF11 PGM3 A2M SC5D PPT2 PDX1 NEUROG3 RPH3AL ISL1 CYS1 GNPTAB SEC23B IFT88 ATF4 TK1 AGTR2
EIF2AK3 VAMP8 SPINK1 PROX1 MEN1 BHLHA15 AQP12A YIPF6 PKD1 SERPINF1 SLC40A1

Set: abnormal pancreatic acinus morphology
any structural anomaly of the secretory units of the exocrine pancreas, where fluid containing digestive enzymes is produced; consists of a group of secretory cells surrounding a luminal space that connects to the pancreatic duct (Mammalian Phenotype Ontology, MP_0009145)
Link: http://www.informatics.jax.org/searches/Phat.cgi?id=MP:0009145
